Relations of Homo sapiens DNAJB3 in MSigDB transcription factor motif sets, through Pathway Commons

DNAJB3 has its expression controlled by PAX4.